Organism: Xenopus laevis
Source: Alliance of Genome Resources disease annotations
Evidence codes: IEA electronic annotation

Associated genes (2):
- sall4.L (spalt-like transcription factor 4 L homeolog): implicated via orthology, IEA based on SALL4 (Hsa)
- sall4.S (spalt-like transcription factor 4 S homeolog): implicated via orthology, IEA based on SALL4 (Hsa)

Disease: Duane-radial ray syndrome
A syndrome characterized by upper limb anomalies, ocular anomalies, and, in some cases, renal anomalies and that has material basis in heterozygous mutation in the SALL4 gene on chromosome 20q13.
Identifier: DOID:0060747
Synonyms: acro-renal-ocular syndrome; acrorenocular syndrome; DRRS; DR syndrome; Duane anomaly with radial abnormalities and deafness; Duane anomaly with radial ray abnormalities and deafness
Parent terms: is a autosomal dominant disease; is a syndrome; is a Eye Abnormalities
